Gene list: response to peptide hormone
Species: Homo sapiens
Database: Harmonizome dataset GO Biological Process Annotations 2025
Description: Any process that results in a change in state or activity of a cell or an organism (in terms of movement, secretion, enzyme production, gene expression, etc.) as a result of a peptide hormone stimulus. A peptide hormone is any of a class of peptides that are secreted into the blood stream and have endocrine functions in living animals. (Gene Ontology, GO_0043434)
Link: http://amigo.geneontology.org/amigo/term/GO:0043434
Set type: biological process
Association: gene-biological process associations from curated gene annotations
Measurement: association by literature curation

Genes (57):
- CAV1 (caveolin 1)
- POMC (proopiomelanocortin)
- CYP11B2 (cytochrome P450 family 11 subfamily B member 2)
- STAT5A (signal transducer and activator of transcription 5A)
- STAT6 (signal transducer and activator of transcription 6)
- TCF12 (transcription factor 12)
- TRIM16 (tripartite motif containing 16)
- GHRHR (growth hormone releasing hormone receptor)
- STAT5B (signal transducer and activator of transcription 5B)
- AGXT (alanine--glyoxylate aminotransferase)
- EIF2B1 (eukaryotic translation initiation factor 2B subunit alpha)
- CYP11A1 (cytochrome P450 family 11 subfamily A member 1)
- SRC (SRC proto-oncogene, non-receptor tyrosine kinase)
- IGFBP5 (insulin like growth factor binding protein 5)
- REG1A (regenerating family member 1 alpha)
- KHK (ketohexokinase)
- STAT4 (signal transducer and activator of transcription 4)
- AKT1 (AKT serine/threonine kinase 1)
- SIRT1 (sirtuin 1)
- CYP11B1 (cytochrome P450 family 11 subfamily B member 1)
- XBP1 (X-box binding protein 1)
- TGFBR3 (transforming growth factor beta receptor 3)
- TSC1 (TSC complex subunit 1)
- REG1B (regenerating family member 1 beta)
- OGT (O-linked N-acetylglucosamine (GlcNAc) transferase)
- MEAK7 (MTOR associated protein MEAK7)
- EIF6 (eukaryotic translation initiation factor 6)
- EIF2B3 (eukaryotic translation initiation factor 2B subunit gamma)
- REG3G (regenerating family member 3 gamma)
- GNAI1 (G protein subunit alpha i1)
- PCK1 (phosphoenolpyruvate carboxykinase 1)
- CREB1 (cAMP responsive element binding protein 1)
- STAT2 (signal transducer and activator of transcription 2)
- ZFP36L1 (ZFP36 like 1 zinc finger CCCH-type)
- CITED1 (Cbp/p300 interacting transactivator with ED-rich tail 1)
- ZBTB7B (zinc finger and BTB domain containing 7B)
- LEP (leptin)
- MC4R (melanocortin 4 receptor)
- STAT3 (signal transducer and activator of transcription 3)
- SMAD3 (SMAD family member 3)
- GPER1 (G protein-coupled estrogen receptor 1)
- PRLH (prolactin releasing hormone)
- IRS1 (insulin receptor substrate 1)
- CRY1 (cryptochrome circadian regulator 1)
- REG3A (regenerating family member 3 alpha)
- ROCK2 (Rho associated coiled-coil containing protein kinase 2)
- SORT1 (sortilin 1)
- CELA2A (chymotrypsin like elastase 2A)
- ROCK1 (Rho associated coiled-coil containing protein kinase 1)
- SLC2A1 (solute carrier family 2 member 1)
- EIF2B5 (eukaryotic translation initiation factor 2B subunit epsilon)
- EIF2B4 (eukaryotic translation initiation factor 2B subunit delta)
- SLC24A4 (solute carrier family 24 member 4)
- ZBED3 (zinc finger BED-type containing 3)
- EIF2B2 (eukaryotic translation initiation factor 2B subunit beta)
- GRB10 (growth factor receptor bound protein 10)
- STAT1 (signal transducer and activator of transcription 1)
